Organism: Homo sapiens
Source: Enrichr library ARCHS4 TFs Coexp
Set type: genes whose expression correlates most with the named gene across public RNA-seq samples
Resource: http://amp.pharm.mssm.edu/archs4

Genes (299):
ABL1, ACADVL, ACTN4, ADAM15, ADRM1, AGPAT2, AGRN, AHCY, AJUBA, AKT1S1, AMOTL2, AP1S1, ARFGAP1, ARHGEF16, ASS1, ATAD3A, ATP1A1, B4GALT2, BAIAP2L1, BAMBI, BCAR1, BMP4, BOP1, BSG, C11orf24,
CALR, CAPN1, CAPNS1, CARD10, CAVIN1, CAVIN3, CBLC, CCN1, CCND1, CD151, CDC42BPB, CDC42EP1, CDK16, CENPB, CEP170B, CERS2, CHPF, CLDN4, CLDN7, CLTA, CLTB, CLUH, CNOT12, COL18A1, CORO1B,
CRTAP, CTC-360G5.8, CTC1, CTNNA1, CTNND1, CUL7, CYC1, CYFIP1, DAB2IP, DAG1, DAP, DAPK3, DDB1, DDOST, DDX54, DOCK1, DPP9, DUSP9, DVL1, DYNC2I2, EIF3B, EIF4G1, EIF4H, EIF5A, EIF6,
ELOVL1, EPCAM, EPHA2, EPHB4, EPS8L2, ERF, ESRRA, EXT2, FAT1, FBXW5, FGFR3, FGFR4, FGFRL1, FKBP10, FLII, FLNB, FSCN1, FSTL3, FZD6, GALNT2, GANAB, GCN1, GIPC1, GNA11, GSR,
GTF3C1, HDGF, HDLBP, HES7, HM13, HMGA1, ICMT, IER5L, INF2, INTS1, IPO4, IRAK1, ISOC2, ITGA3, ITGB5, ITPR3, JUP, KAZALD1, KDELR1, KDELR2, KIF1C, KIRREL1, KLF5, KRT18, KRT19,
KRT7, LAD1, LAMA5, LAMB1, LAMB2, LAMC1, LASP1, LGALS3BP, LGR4, LLGL2, LMNA, LMNB2, LRFN4, LRP5, LSR, LZTS2, MAFK, MAN1B1, MDK, MGAT4B, MISP, MLEC, MMP15, MOGS, MST1R,
MTCH1, MYO1C, MYO1E, MYOF, NACC1, NBL1, NDST1, NECTIN2, NELFB, NET1, NHERF2, NHSL3, NIBAN2, NME2, NOMO1, NOMO2, NR2F6, NUCB1, P4HB, PACSIN3, PC, PCSK9, PCYT2, PDIA3, PDIA4,
PDIA6, PES1, PHB2, PHLDA2, PIEZO1, PKDCC, PKM, PKP3, PLCB3, PLEK2, PLOD1, PLOD3, PLXNA1, PLXNB2, POFUT1, POLR3A, POR, PPIB, PPP1R14B, PPP1R26, PRKCSH, PRPF19, PSMD2, PSMD3, PTBP1,
PTGES, PTGES2, PTK7, PTPA, PTPRF, PTPRU, PTTG1IP, PVR, PYCR1, PYGB, RAB1B, RAB34, RABL6, RAD23B, RARG, RHOC, RHOD, RIN1, RIPK4, RPL8, RPN1, RRBP1, S100A13, S100A16, SACK1G,
SACK1H, SAPCD2, SCRIB, SCYL1, SDF4, SEC13, SEC61A1, SEMA3B, SEMA3F, SENP3, SEPTIN10, SERINC2, SERPINH1, SHC1, SHROOM3, SLC16A3, SLC1A5, SLC25A1, SLC25A10, SLC25A3, SLC27A4, SLC35B2, SLC39A1, SLC39A14, SLC39A7,
SLC4A2, SLC52A2, SLC7A5, SMAD6, SMG5, SMTN, SND1, SNRPB, SNX33, SPATA20, SPINDOC, SPINT1, SPR, SSH3, SURF4, SYDE1, TAOK2, TAX1BP3, TBX3, TEAD2, TEAD3, TEAD4, TJP2, TKT, TMED9,
TMEM141, TMEM250, TMEM54, TNFRSF10B, TNFRSF12A, TNFRSF21, TPD52L2, TRAF7, TRIM15, TRIM28, TRIP6, TRNP1, TSPAN4, TUBB4B, TUBB6, TUFM, UPF1, USP5, VANGL1, VARS1, VCP, YAP1, YIF1A, YKT6

Gene set: ID1 human tf ARCHS4 coexpression
